Organism: Homo sapiens
Source: Rat Genome Database disease ontology annotations
Evidence codes: IAGP association of genotype and phenotype

Genes annotated directly (1):
- SMC1A (structural maintenance of chromosomes 1A): IAGP from ClinVar; IAGP from OMIM; IAGP from ClinVar PMID:11877377; 18 more

Disease: Cornelia de Lange syndrome 2
A Cornelia de Lange syndrome that has material basis in a mutation in the SMC1A gene, which encodes a subunit of the cohesin complex, on chromosome Xp11.
Identifier: DOID:0080506
Synonyms: CDLS2
Parent terms: is a X-linked dominant disease; is a Cornelia de Lange syndrome
